# congenital nonspherocytic hemolytic anemia 1

Organism: Rattus norvegicus
Source: Rat Genome Database disease ontology annotations
Evidence codes: ISO sequence orthology

A congenital nonspherocytic hemolytic anemia that has material basis in mutation in the G6PD gene on chromosome Xq28, and is the most common genetic form of chronic and drug-, food-, or infection-induced hemolytic anemia.

Genes annotated directly (2):
- Cask (calcium/calmodulin dependent serine protein kinase): ISO from ClinVar PMID:25741868
- G6pd (glucose-6-phosphate dehydrogenase): ISO from OMIM; ISO from ClinVar PMID:10221015

Identifier: DOID:0051003
Synonyms: CNSHA1; congenital nonspherocytic hemolytic anemia-1
Parent terms: is a X-linked monogenic disease; is a congenital nonspherocytic hemolytic anemia
